Organism: Homo sapiens
Source: Harmonizome dataset DisGeNET Gene-Disease Associations
Set type: disease
Association: gene-disease associations curated from genetic association studies
Measurement: genetic association by data aggregation from genome-wide association and other genetic association studies

Genes (141):
- ABCG2 (ATP binding cassette subfamily G member 2 (JR blood group))
- ACTN4 (actinin alpha 4)
- AKT1 (AKT serine/threonine kinase 1)
- ANGPT2 (angiopoietin 2)
- ANGPTL4 (angiopoietin like 4)
- AQP3 (aquaporin 3 (Gill blood group))
- BAG1 (BAG cochaperone 1)
- BCL2 (BCL2 apoptosis regulator)
- BLCAP (BLCAP apoptosis inducing factor)
- BMI1 (BMI1 proto-oncogene, polycomb ring finger)
- BRCA1 (BRCA1 DNA repair associated)
- BSG (basigin (Ok blood group))
- CA9 (carbonic anhydrase 9)
- CADM1 (cell adhesion molecule 1)
- CASP3 (caspase 3)
- CASP8 (caspase 8)
- CAV1 (caveolin 1)
- CBLL2 (Cbl proto-oncogene like 2)
- CCND1 (cyclin D1)
- CCR4 (C-C motif chemokine receptor 4)
- CCR6 (C-C motif chemokine receptor 6)
- CD274 (CD274 molecule)
- CDKN2A (cyclin dependent kinase inhibitor 2A)
- CENPH (centromere protein H)
- CHEK1 (checkpoint kinase 1)
- CKAP4 (cytoskeleton associated protein 4)
- CRP (C-reactive protein)
- CTNNB1 (catenin beta 1)
- CTTN (cortactin)
- CXCL8 (C-X-C motif chemokine ligand 8)
- DAG1 (dystroglycan 1)
- DNAJB7 (DnaJ heat shock protein family (Hsp40) member B7)
- EGF (epidermal growth factor)
- EGFR (epidermal growth factor receptor)
- ENDOG (endonuclease G)
- ERBB2 (erb-b2 receptor tyrosine kinase 2)
- ERBB3 (erb-b2 receptor tyrosine kinase 3)
- EZH2 (enhancer of zeste 2 polycomb repressive complex 2 subunit)
- FADD (Fas associated via death domain)
- FAM168A (family with sequence similarity 168 member A)
- FAS (Fas cell surface death receptor)
- FASLG (Fas ligand)
- FBLIM1 (filamin binding LIM protein 1)
- FIS1 (fission, mitochondrial 1)
- FLT1 (fms related receptor tyrosine kinase 1)
- FN1 (fibronectin 1)
- FOXO1 (forkhead box O1)
- FPR2 (formyl peptide receptor 2)
- FRMD4A (FERM domain containing 4A)
- FUT1 (fucosyltransferase 1 (H blood group))
- FZD2 (frizzled class receptor 2)
- GOLPH3 (golgi phosphoprotein 3)
- GOPC (golgi associated PDZ and coiled-coil motif containing)
- HIF1A (hypoxia inducible factor 1 subunit alpha)
- HMGB1 (high mobility group box 1)
- HPSE (heparanase)
- IER3 (immediate early response 3)
- IGFBP7 (insulin like growth factor binding protein 7)
- IL17F (interleukin 17F)
- IL31RA (interleukin 31 receptor A)
- ILK (integrin linked kinase)
- JAG1 (jagged canonical Notch ligand 1)
- JAG2 (jagged canonical Notch ligand 2)
- KDM1A (lysine demethylase 1A)
- KHDRBS1 (KH RNA binding domain containing, signal transduction associated 1)
- KIF20B (kinesin family member 20B)
- KRT19 (keratin 19)
- LGALS3 (galectin 3)
- MAU2 (MAU2 sister chromatid cohesion factor)
- MBD2 (methyl-CpG binding domain protein 2)
- MCL1 (MCL1 apoptosis regulator, BCL2 family member)
- MED19 (mediator complex subunit 19)
- MET (MET proto-oncogene, receptor tyrosine kinase)
- MFAP5 (microfibril associated protein 5)
- MMP1 (matrix metallopeptidase 1)
- MMP13 (matrix metallopeptidase 13)
- MMP8 (matrix metallopeptidase 8)
- MMP9 (matrix metallopeptidase 9)
- MTA3 (metastasis associated 1 family member 3)
- MTDH (metadherin)
- MUL1 (mitochondrial E3 ubiquitin protein ligase 1)
- MYBPH (myosin binding protein H)
- MYCBP (MYC binding protein)
- MYCN (MYCN proto-oncogene, bHLH transcription factor)
- NANS (N-acetylneuraminate synthase)
- NOTCH1 (notch receptor 1)
- NOTCH3 (notch receptor 3)
- NRP2 (neuropilin 2)
- PDCD4 (programmed cell death 4)
- PDGFB (platelet derived growth factor subunit B)
- PDPN (podoplanin)
- PFDN5 (prefoldin subunit 5)
- PIK3CA (phosphatidylinositol-4,5-bisphosphate 3-kinase catalytic subunit alpha)
- PIK3CB (phosphatidylinositol-4,5-bisphosphate 3-kinase catalytic subunit beta)
- PIK3CD (phosphatidylinositol-4,5-bisphosphate 3-kinase catalytic subunit delta)
- PIK3CG (phosphatidylinositol-4,5-bisphosphate 3-kinase catalytic subunit gamma)
- PLAUR (plasminogen activator, urokinase receptor)
- PRDX1 (peroxiredoxin 1)
- PRKN (parkin RBR E3 ubiquitin protein ligase)
- PRL (prolactin)
- PROS1 (protein S)
- PRRX1 (paired related homeobox 1)
- PRSS2 (serine protease 2)
- PTEN (phosphatase and tensin homolog)
- RAB1A (RAB1A, member RAS oncogene family)
- RBPJ (recombination signal binding protein for immunoglobulin kappa J region)
- RIPK4 (receptor interacting serine/threonine kinase 4)
- RNF135 (ring finger protein 135)
- RNF139 (ring finger protein 139)
- RPE65 (retinoid isomerohydrolase RPE65)
- RUNX3 (RUNX family transcription factor 3)
- S100A9 (S100 calcium binding protein A9)
- SIRT3 (sirtuin 3)
- SLC44A1 (solute carrier family 44 member 1)
- SLC44A2 (solute carrier family 44 member 2 (CTL2 blood group))
- SMUG1 (single-strand-selective monofunctional uracil-DNA glycosylase 1)
- SOX2 (SRY-box transcription factor 2)
- STAT3 (signal transducer and activator of transcription 3)
- SUOX (sulfite oxidase)
- TGFB1 (transforming growth factor beta 1)
- TIMM8A (translocase of inner mitochondrial membrane 8A)
- TNC (tenascin C)
- TNF (tumor necrosis factor)
- TNFRSF10B (TNF receptor superfamily member 10b)
- TNFRSF10D (TNF receptor superfamily member 10d)
- TNNC1 (troponin C1, slow skeletal and cardiac type)
- TP53 (tumor protein p53)
- TP63 (tumor protein p63)
- TPO (thyroid peroxidase)
- TRIM27 (tripartite motif containing 27)
- TRIM72 (tripartite motif containing 72)
- TRPM2 (transient receptor potential cation channel subfamily M member 2)
- TSPAN31 (tetraspanin 31)
- UVRAG (UV radiation resistance associated)
- VEGFA (vascular endothelial growth factor A)
- VHL (von Hippel-Lindau tumor suppressor)
- VIM (vimentin)
- WEE1 (WEE1 G2 checkpoint kinase)
- WIF1 (Wnt inhibitory factor 1)
- XIAP (X-linked inhibitor of apoptosis)
- ZEB1 (zinc finger E-box binding homeobox 1)

Gene set: Tongue Carcinoma
Link: https://www.disgenet.org/browser/0/1/0/C0558353
